TG(16:0/22:0/20:3n6)
Homo sapiens, Harmonizome dataset HMDB Metabolites of Enzymes

Link: http://www.hmdb.ca/metabolites/HMDB43985
Set type: metabolite
Association: protein-metabolite associations by manual literature curation
Measurement: association by literature curation

Genes (34):
- APOA1 (apolipoprotein A1)
- APOA4 (apolipoprotein A4)
- APOA5 (apolipoprotein A5)
- APOB (apolipoprotein B)
- APOC3 (apolipoprotein C3)
- APOE (apolipoprotein E)
- CD36 (CD36 molecule (CD36 blood group))
- CEL (carboxyl ester lipase)
- CES1 (carboxylesterase 1)
- CETP (cholesteryl ester transfer protein)
- CPT1A (carnitine palmitoyltransferase 1A)
- CPT1B (carnitine palmitoyltransferase 1B)
- CPT2 (carnitine palmitoyltransferase 2)
- DGAT1 (diacylglycerol O-acyltransferase 1)
- DGAT2 (diacylglycerol O-acyltransferase 2)
- LIPA (lipase A, lysosomal acid type)
- LIPC (lipase C, hepatic type)
- LIPE (lipase E, hormone sensitive type)
- LIPF (lipase F, gastric type)
- LIPG (lipase G, endothelial type)
- LPL (lipoprotein lipase)
- MGLL (monoglyceride lipase)
- MOGAT1 (monoacylglycerol O-acyltransferase 1)
- MOGAT2 (monoacylglycerol O-acyltransferase 2)
- MOGAT3 (monoacylglycerol O-acyltransferase 3)
- MTTP (microsomal triglyceride transfer protein)
- P4HB (prolyl 4-hydroxylase subunit beta)
- PLB1 (phospholipase B1)
- PNLIP (pancreatic lipase)
- PNLIPRP1 (pancreatic lipase related protein 1)
- PNLIPRP2 (pancreatic lipase related protein 2 (gene/pseudogene))
- PNPLA3 (patatin like domain 3, 1-acylglycerol-3-phosphate O-acyltransferase)
- PNPLA4 (patatin like domain 4, phospholipase and triacylglycerol lipase)
- SLC27A1 (solute carrier family 27 member 1)
